DGKH (Homo sapiens): relations recorded in curated interaction databases

DGKH interacts with ACBD5 (BioGRID) [PMID 34079125]; ARRB1 (IntAct/BioGRID) [PMID 17620599]; BORCS6 (BioGRID) [PMID 34079125]; BRCA2 (BioGRID) [PMID 27433848]; CCT8L2 (BioGRID) [PMID 33961781]; DEUP1 (IntAct/BioGRID) [PMID 26186194, 28514442, 33961781]; DGKD (BioGRID/HPRD) [PMID 12810723]; DGKG (BioGRID) [PMID 33961781]; DHFR2 (BioGRID) [PMID 34079125]; ERGIC1 (BioGRID) [PMID 34079125]; H2AP (BioGRID) [PMID 33961781]; HAX1 (BioGRID) [PMID 32877691]; HNRNPH1 (BioGRID) [PMID 26760575]; HNRNPL (BioGRID) [PMID 28611215]; KIF21A (IntAct/BioGRID) [PMID 26496610]; KRAS (BioGRID) [PMID 34079125]; LINC01587 (BioGRID) [PMID 28514442, 33961781]; MAGIX (IntAct/BioGRID) [PMID 26186194, 28514442]; MTCH2 (BioGRID) [PMID 32877691]; PPP2R1A (BioGRID) [PMID 23443559]; QKI (BioGRID) [PMID 33961781]; RALY (IntAct/BioGRID) [PMID 30021884]; REEP5 (IntAct/BioGRID) [PMID 26496610]; RHOA (BioGRID) [PMID 31871319]; RHOB (BioGRID) [PMID 31871319, 34079125].
DGKH interacts with RNF123 (BioGRID) [PMID 29676528]; S100A2 (BioGRID) [PMID 33961781]; TRAF5 (IntAct/BioGRID) [PMID 21988832]; VIRMA (BioGRID) [PMID 29507755].